Organism: Homo sapiens
Source: ChEA3 tissue library, circulatory
Content: genes co-expressed with the factor in samples of this tissue

Co-expressed genes (300):
SFTPA2, SFTPC, SFTPA1, AQP4, SDR16C5, SFTA3, SFTPB, ATP13A4, C1orf116, WIF1, CEACAM6, SCEL, ROS1, RP13-213K19.1, ABCC8, DUOXA1, SLC34A2, SFTPD, NAPSA, AGR3, ITGB6, PAICSP7, DMBT1, CPB2, GPRIN2,
RBMY1KP, SFTA2, CAPN8, CACNA2D2, TMEM125, PGC, MSLN, AGR2, NEBL, RP11-697E23.1, FOLR1, CLDN18, ALOX15B, CXCL17, LGI3, PLCH1, CYP2B7P, PIGR, CYP4Z2P, PLA2G4F, AC000111.4, ADGRV1, CRYGFP, DUOX1, KRT4,
LRRK2, AC007325.2, SLPI, MS4A15, PRR15L, CYP4B1, CYP4Z1, C4BPA, CFTR, FCN3, AGER, CYP4A11, WIPF2, RTKN2, BCAS2P3, RASGRF1, FGG, CCNB1IP1P3, MYL1, AGTR2, C3orf36, RP1, IGHV3-76, AC062022.1, IGHJ1,
TMPRSS2, SLCO4C1, DNAJC19P4, CHCHD2P5, CAPN13, NDNF, GRHL2, ACADL, ESRP2, RP11-768G7.1, CIMIP1, CTSH, CHIA, LRP2, OR4G3P, CTSE, ZNF385B, RP11-287F9.1, RP11-639F1.3, LAMP3, PKHD1L1, TFCP2L1, GGTLC1, CA4, OR10C1,
RP11-810H18.1, RP11-87N24.1, RPS24P14, VN1R71P, DUOX2, CACNG4, SLC6A14, CCT8P1, AC084290.2, MYO7B, TMEM100, LTK, EPCAM, SCNN1B, MALRD1, MTND6P8, RP11-472F19.1, PHKBP2, RP1-321E8.4, NKD1, MLPH, ESYT3, RP11-496D1.2, OR5P1P, SCN1A,
NPNT, CDH1, OR5P4P, ESRP1, RAB11FIP1, HPGD, LHFPL3, RAB25, P2RY1, SLC22A31, RP1-321E8.5, ENSAP1, LRRC31, ARHGEF38, CGN, SLC5A8, MST1L, MAL2, PEBP4, CES1, RAMP3, CDKL2, FMO5, SLC6A4, ECEL1P2,
EMP2, NOSTRIN, CTD-2593A12.2, SCNN1A, MYH8, TBX4, FHDC1, MUC1, OR4G1P, UPK3B, HOPX, CLDN4, RP11-1325J9.1, MUC15, LRP2BP, RP11-301G23.1, FLRT3, CPM, RAD17P1, TPSG1, OVCH2, LRIT1, RP11-689E3.2, ENPP5, MAGI3,
AC068042.1, CDS1, PRX, RPS6P2, CNTN6, MTND4P10, FREM2, MUCL3, MTND3P1, CAPN3, DUOXA2, IGHV3-75, RP11-707O23.5, RP11-97N10.1, RP5-1125M8.3, PRODH, RP11-130N24.2, CYP4A44P, FBN3, AMELX, MEGF11, EXPH5, SMAD6, MSLNL, ZIC5,
ADGRE4P, SHANK2, DGKG, IL18R1, ACOXL, ST14, ATP2C2, PON3, DNAH5, PRSS8, OR9G3P, GPR143YP, FAM184A, OR5P3, RAB17, TJP3, RPL7AP72, LL0YNC03-29C1.1, MYH4, MYO5B, AC005588.2, LAMC3, SYNE1, ATP8B5P, OR5P2,
CFAP221, IL20RA, CPAMD8, RP11-399K21.5, PTPRG, OTULINL, FXYD3, SACK1E, ANKRD20A3P, RP11-611O2.6, RP11-356O24.1, RP11-748L13.2, RAB40A, MTND1P36, TMC5, LAMA3, RPL6P7, KCNQ3, TTC39A, RP11-83M16.4, PLEKHH2, ADRA1A, SERPINA1, RHOBTB2, CHST4,
KCNK5, ENOSF1, COL6A5, ZNF33BP1, VWA2, CCN4, RP11-391J13.1, ATP8A1, NIPA2P5, CHRM3, AXIN2, ECEL1P1, RP3-403A15.5, ANKRD29, VIPR1, SYT15, SECISBP2L, ABCA3, CRB3P1, HYAL1, ATF7IP2, AKIRIN1P2, STXBP6, AC011242.5, RP1-161N10.1,
A2M, RP11-489M13.3, HPN, BTNL3, FGFR2, RP11-203P23.2, AP000860.2, PI15, BTBD16, PAQR5, PCSK5, CHD9, AC006994.1, PLA2G1B, GKN2, SMG1P3, TAF13P2, ANKRD20A11P, MEGF9, IRX6, CCDC141, MRTFB, F2RL3, IGF2, ACTR3C

Transcription factor: NKX2-1 (NK2 homeobox 1)
